Organism: Homo sapiens
Source: DSigDB
Evidence: PubChem bioassay activity

Targets (2):
- NR1I2 (nuclear receptor subfamily 1 group I member 2): Potency 11.2202 uM
- AR (androgen receptor): Ratio Potency (uM) 44.0526 uM

Compound: Propyzamide
